Organism: Homo sapiens
Source: Enrichr library TargetScan microRNA 2017
Set type: predicted targets of a microRNA
Resource: http://www.targetscan.org/

Genes (1601):
AADACL3 AAK1 AARD AARS1 AASS ABCB10 ABCC4 ABCC9 ABCD4 ABCF1 ABCG2 ABHD11 ABHD13 ABHD17B ABHD5 ABI2 ABLIM1 ABT1 ACBD7 ACOT13 ACOT7 ACSL5 ACSL6 ACTR1A ACVR1B
ACVR1C ADAM10 ADAMTS2 ADAMTS5 ADGRE2 ADGRG4 ADGRL4 ADHFE1 ADIPOQ AFAP1 AFAP1L2 AFF2 AFG2A AFTPH AGBL4 AGFG1 AGL AGPAT4 AHCYL2 AIDA AK2 AKAP11 AKAP19 AKR1B1 AKR1D1
AKR7L ALDH1A2 ALDH1L2 ALPP ALS2CL AMER1 AMER2 ANAPC7 ANGEL2 ANKFY1 ANKRD10 ANKRD12 ANKRD17 ANKRD22 ANKRD26 ANKRD28 ANKS6 ANO3 ANO5 ANO6 ANTXR1 AP2B1 AP3S2 AP4E1 APIP
APLF APOBEC1 APOL4 APPBP2 APPL1 AQP4 ARC ARF6 ARGFX ARGLU1 ARHGAP11A ARHGAP17 ARHGAP19 ARHGAP20 ARHGAP33 ARHGAP35 ARHGAP42 ARHGEF40 ARHGEF7 ARHGEF9 ARK2N ARL10 ARL15 ARMCX3 ARMH3
ARNT ARPC5 ARPIN-AP3S2 ARSB ASAP3 ASB13 ASB4 ASB5 ASF1A ASPH ASXL1 ATF7 ATG12 ATG13 ATP10B ATP11B ATP1B4 ATP2A2 ATP6V0D2 ATP6V1E2 ATP8B4 ATPSCKMT ATRNL1 ATXN1 ATXN7
AWAT1 B3GNT2 B3GNT6 B3GNT9 BACE1 BACH1 BAK1 BBC3 BBS1 BBS9 BBX BCKDHB BCL2 BCL2L1 BCL2L11 BET1 BKGD BLTP1 BLTP3A BMPR2 BORCS7 BPY2 BPY2B BPY2C BRPF3
BTBD1 C10orf105 C11orf52 C17orf75 C19orf12 C1orf21 C1R C21orf58 C22orf23 C2orf68 C3CER1 C3orf62 C3orf70 C4orf46 C5orf63 C6orf47 C6orf89 C7 C8orf44 C9orf85 CABLES2 CABP5 CACNA1D CACNA1I CADM4
CADPS CALCRL CALM1 CALN1 CAMSAP1 CAND1 CANX CAPN1 CAPN2 CARINH CASD1 CASK CASP3 CASR CAVIN2 CBL CBLIF CBLL1 CBR4 CC2D1B CCBE1 CCDC142 CCDC144NL CCDC57 CCDC71L
CCDC77 CCDC85C CCDC93 CCNB1 CCND2 CCND3 CCNE2 CCNJ CCNJL CCP110 CCR1 CCSER1 CCSER2 CCT5 CD209 CD226 CD248 CD274 CD2AP CD300A CD300E CD40LG CD58 CD59 CD68
CD84 CD9 CDC40 CDC42SE2 CDC73 CDH1 CDH12 CDH6 CDIN1 CDK14 CDK16 CDK17 CDK6 CDKN2B CEACAM6 CEBPD CEBPG CELF3 CEP20 CERK CES2 CFAP263 CFLAR CHCHD3 CHIC1
CHL1 CHM CHMP3 CHODL CHRNA1 CIDEB CIMAP3 CKAP2 CLASP1 CLCN5 CLDN16 CLDN19 CLDN2 CLDND1 CLMN CLPTM1 CMIP CMPK1 CMTM6 CNGB1 CNKSR2 CNKSR3 CNNM3 CNTF CNTN2
COG5 COL11A1 COL4A1 COPS8 CORIN CORO2A COX15 COX6A1 COX6B2 COX7A2 CPN2 CPPED1 CRCP CREBL2 CRHR1 CRISPLD1 CROT CRTC3 CSDC2 CSMD3 CSRP1 CTAGE1 CTNNA3 CTNND1 CTPS1
CTSO CTSV CTTNBP2 CTXN2 CUBN CUL3 CUX1 CXADR CXCL13 CXCR1 CXCR2 CYB5D1 CYB5R5 CYCS CYCSP5 CYFIP1 CYFIP2 CYP20A1 CYP3A5 CYP4F2 CYP4F3 CYRIA CYSLTR2 CYTH4 DBF4B
DBT DCAF12L1 DCAF16 DCAF17 DCAF4L1 DCDC1 DCDC2B DCLRE1C DCUN1D4 DCUN1D5 DCX DDAH1 DDHD1 DDHD2 DDIT4L DDTL DDX3X DDX3Y DDX6 DEFB132 DELE1 DENND1B DENND6A DGKQ DHRSX
DHX33 DHX8 DIP2B DIPK1A DISC1 DLEC1 DLGAP1 DLGAP2 DLX4 DMC1 DMD DMTF1 DNAJB4 DNAJB7 DNAL1 DNMBP DOCK5 DOK4 DPH2 DPP10 DPYD DPYS DPYSL3 DRP2 DSG1
DSG2 DTL DTNA DUSP16 DVL3 DYNC1I1 DYNC1LI2 DYNLT3 DYRK1A DYRK1B DZIP1 E2F5 EARS2 ECI2 ECT2L EDA EEF2K EEIG1 EFCAB5 EFEMP1 EFHC1 EFHD2 EFNA2 EGFL8 EGFR
EGR2 EHHADH EHMT1 EIF2S2 EIF4E3 EIF4EBP2 EIF5A2 ELAVL2 ELF1 ELK4 ELMOD2 ELN EMB EMCN EML6 EMP2 ENAH ENDOD1 ENDOV ENPP1 ENTPD1 EOLA1 EOLA2 EPB41L2 EPB41L4A
EPB41L4B EPB41L5 EPM2AIP1 EPOR EPS15 ERC2 ERCC4 ERG ERMN ERVFRD-1 ERVV-1 ESCO1 ESR1 ESRP2 ETV1 EXOC5 EXTL1 EXTL2 EYA3 EYS F2RL2 F9 FAABTP FABP2 FADD
FADS2 FAM110C FAM120C FAM131A FAM133A FAM13A FAM199X FAM217B FAM234B FAM53C FAM91A1 FAN1 FANCC FAT2 FAT3 FAXC FBLIM1 FBN1 FBXL17 FBXL18 FBXL20 FBXO32 FBXO45 FCHO2 FDX1
FERRY3 FGD4 FGF2 FGF9 FKBP3 FKBP5 FKTN FLYWCH1 FMNL2 FMNL3 FMO3 FNBP1L FNDC11 FOXN1 FOXP2 FRAS1 FREM2 FRMD4B FSTL3 FSTL4 FUCA2 FUT1 FUT9 FYB1 FYRD1
FZD3 G2E3 GAB2 GAB3 GABBR2 GABRA1 GABRA4 GABRB3 GALC GALNT12 GALNT15 GAS7 GATM GBA3 GBE1 GBP4 GCC1 GCNT2 GCNT3 GCSH GDAP1 GDAP2 GEMIN8 GET1 GFPT1
GJA3 GK GK5 GKAP1 GLB1L GLIPR2 GLYATL1 GMNC GNA13 GNAO1 GNB3 GNL3L GNPTAB GOLGA2 GOLGA6A GOLGA6B GOLGA6C GOLGA6D GPD1L GPI GPR156 GPR161 GPR65 GPR85 GPX1
GRAMD1A GREM1 GRIP1 GRK3 GRM1 GRM2 GRPEL2 GSDMA GTF2H5 GUCD1 GUF1 GYS1 GZF1 H1-7 H2AJ H2AZ2 H3-3B HAPLN1 HBS1L HDAC6 HDAC7 HDHD3 HECA HECTD2 HECW2
HEG1 HELZ2 HEMK2 HEY1 HEY2 HHLA2 HLA-DPB1 HLA-F HM13 HMGB1 HMGB3 HMGN4 HMGN5 HOOK3 HOXB13 HP1BP3 HPGDS HRCT1 HRG HRH4 HSD17B12 HTR1F HTR2A HYCC1 HYCC2
ICA1L ICMT IDE IDS IFI30 IFNAR1 IFNK IFT57 IFT80 IFT81 IGF1 IGF2 IGFBP5 IGFBP7 IGSF11 IKBIP IKZF2 IL17RA IL18BP IL1R1 IL27RA IL2RA IL2RB IL36RN INA
ING4 INHBC INHBE INKA2 INSL6 INSM2 INTS14 INTS7 IPCEF1 IPO7 IPO9 IPPK IQGAP1 IRAK2 IRAK4 IREB2 IRF6 IRGQ ITGA3 ITGBL1 ITK ITPKA IYD JADE1 JAM3
JOSD1 JUP KANSL1L KANSL3 KAT2B KATNAL1 KATNBL1 KATNIP KBTBD2 KBTBD6 KCNB1 KCNC1 KCNE1 KCNH1 KCNIP3 KCNJ9 KCNMA1 KCNN3 KCNQ4 KCNV1 KCTD12 KCTD14 KCTD21 KCTD3 KDELR1
KDELR2 KDM1B KDM5A KIAA0040 KIAA0319 KIAA1191 KIAA1328 KIF11 KIF13B KIF1B KIF5C KIN KITLG KLF6 KLF9 KLHL20 KLHL3 KLHL5 KLK6 KLRC2 KLRG1 KMT5B KNOP1 KPNA1 KRR1
KRTAP1-5 KRTAP4-1 KRTCAP3 KSR1 KSR2 KXD1 LAIR1 LAMA3 LAMC1 LAMP2 LANCL3 LARGE1 LASP1 LCA5 LCE1E LCMT2 LCOR LCP1 LENG8 LEPROTL1 LGALS8 LHFPL2 LIAS LIFR LILRB4
LIMCH1 LIMS2 LINC02908 LINGO4 LIPA LMAN1 LMBRD2 LMNTD1 LMO7 LNX2 LONRF1 LPCAT2 LPGAT1 LPP LRAT LRCH1 LRP4 LRRC15 LRRC2 LRRC34 LRRC47 LRRC52 LRRC8C LRRK2 LRRTM2
LSG1 LSM12 LUZP1 LY6G5B LYRM2 LYRM7 LYSMD3 MAB21L1 MAGI2 MAL2 MALL MAN1A2 MAN2A2 MAP4 MAPK1 MAPKAPK2 MARK1 MARS2 MASP1 MAST3 MATR3 MAVS MB21D2 MBD1 MBD2
MBD4 MBD5 MBLAC2 MBNL3 MC2R MCF2L MCM4 MCM9 MCTP1 MDM4 MEAF6 MECOM MED13 METTL16 METTL2A METTL4 MEX3A MFSD6 MGST2 MIB1 MICAL3 MIER3 MIMS2 MINAR1 MIR646HG
MKI67 MLEC MLF2 MLLT10 MLLT6 MMD MMGT1 MMP12 MMP15 MNS1 MON2 MPC1 MPEG1 MPZL1 MRAS MRI1 MROH9 MRPL57 MRPS12 MRPS14 MRPS18C MRPS25 MS4A1 MS4A12 MS4A6A
MSL3 MSMP MSN MT-TP MTMR4 MTOR MTRF1L MTSS1 MUC7 MUS81 MVB12B MXD1 MXD3 MXRA7 MYCL MYH9 MYLK4 MYO6 MYSM1 N4BP2L1 NAA15 NADK2 NANOS1 NAPEPLD NATD1
NAV1 NCALD NCBP2 NCEH1 NCSTN NDC1 NDE1 NDST1 NDUFC2-KCTD14 NECAP1 NEDD1 NEK2 NEMP2 NETO1 NEURL1B NEURL4 NEUROD2 NEXMIF NF1 NFASC NFE2L2 NFRKB NFX1 NFYA NHLRC2
NIFK NIPA1 NKAIN3 NKD1 NLK NLRX1 NMD3 NMNAT2 NMT1 NNAT NOL4 NOTCH2 NPC1L1 NPDC1 NPL NPR3 NR1I2 NR4A3 NR5A1 NRG4 NRSN2 NRXN1 NSD2 NTMT1 NTRK2
NUCKS1 NUDCD3 NUDT16 NUDT19 NUDT4 NUFIP2 NUMBL NUP43 NWD2 NXT2 OAS2 OAS3 OGN OLFM4 OLFML1 OLFML3 ONECUT2 OOSP2 OPHN1 OR51E2 OR7A5 ORAI2 ORC4 OSBPL6 OSMR
OTUD4 OTUD5 OTULIN OTULINL OTX1 OXGR1 P2RX7 P2RY14 PA2G4 PADI2 PAFAH1B2 PAG1 PAIP2B PAK6 PALM2AKAP2 PANX1 PARD6B PARP11 PARP8 PARVA PATE2 PATE4 PAX6 PBOV1 PCDH1
PCDH11X PCDH11Y PCDH7 PCDHB12 PCDHB7 PDE11A PDE2A PDE4D PDE6A PDE7A PDK3 PDP2 PDX1 PDZD2 PDZD7 PDZRN3 PEDS1-UBE2V1 PELI2 PERP PEX13 PFKFB4 PGAP3 PGM2L1 PGR PHACTR2
PHC3 PHF14 PHF24 PHF6 PHKG2 PHYHIPL PIP4K2B PIPOX PJA2 PLA2G6 PLAA PLAUR PLCL1 PLD1 PLEC PLEK PLEKHA8 PLEKHB1 PLEKHG4B PLEKHH1 PLXDC1 PLXNA4 PMP2 PNMA5 POF1B
POFUT1 POLH POLI POLR1D POLR1G POLR2L POU3F2 PPARA PPARGC1B PPFIBP1 PPIA PPIE PPIL2 PPIL6 PPIP5K1 PPM1A PPM1E PPM1F PPP1CB PPP1R11 PPP1R16B PPP2CB PPTC7 PRDM1 PRH2
PRICKLE1 PRKCG PRKN PRLR PROM2 PRPF38B PRPF40A PRR11 PRR20A PRR20B PRR20C PRR20D PRR20E PRR27 PRRC2C PRRG1 PRTFDC1 PRUNE1 PRXL2A PSD3 PSEN1 PSMB2 PSMB8 PSME3IP1 PSMF1
PSRC1 PTAFR PTAR1 PTBP3 PTCD2 PTCD3 PTCHD1 PTGES3 PTGFRN PTGS1 PTPN9 PTTG1IP PURB PXT1 QRSL1 QSOX2 RAB10 RAB11FIP2 RAB27B RAB2B RAB31 RAB36 RAB3B RAB3D RAB3IP
RAB6B RABGEF1 RABIF RAG1 RALA RALGAPA2 RAP1B RAP1GDS1 RAPGEF4 RAPH1 RASA3 RASAL2 RASSF2 RASSF3 RASSF6 RBBP4 RBM14 RBM25 RBM27 RBM3 RBM4 RBM8A RBMS3 RBSN RC3H1
RDM1 RECQL5 REPS2 REST REV3L REXO1L1P RFFL RFK RFWD3 RFX3 RGMB RGS20 RGS7BP RHD RHOB RHOU RIC1 RIMBP2 RIMKLA RIOK3 RLIM RLN1 RNASEH2B RNASEL RNF103-CHMP3
RNF144A RNF169 RNF170 RNF180 RNF19A RNF24 RNF38 RNMT RORC RPGRIP1L RPL28 RPL39 RPL39L RPP14 RPRD1B RRM2 RRM2B RRP15 RRP7A RS1 RSAD2 RTKN2 RTL10 RTN1 RUBCN
RYBP S100A9 SAA2 SACM1L SAMD12 SAMD4B SAP30L SASH3 SBF1 SCAMP1 SCARB2 SCN7A SCOC SCRN1 SDC2 SEL1L SEL1L2 SELENOF SELENOM SEMA3E SEMA4D SEMA4F SEPTIN11 SEPTIN2 SERPINB2
SFMBT2 SFRP1 SFXN2 SGCD SH2D4B SH3BP2 SH3GLB2 SH3TC2 SHANK2 SHC4 SHE SHISA7 SHROOM3 SHROOM4 SIAH2 SIK2 SIRPA SIX1 SIX3 SIX4 SKAP2 SLAIN1 SLAMF8 SLC12A6 SLC12A8
SLC13A4 SLC16A10 SLC16A12 SLC16A9 SLC1A2 SLC22A15 SLC24A2 SLC26A7 SLC26A9 SLC28A3 SLC29A3 SLC29A4 SLC2A1 SLC2A13 SLC35B4 SLC35D1 SLC37A4 SLC38A1 SLC44A2 SLC44A3 SLC46A1 SLC47A1 SLC49A4 SLC60A1 SLC6A1
SLC6A14 SLC6A9 SLC71A1 SLC7A5 SLC8A1 SLC8A2 SLCO1A2 SLCO2B1 SLFN11 SLFN13 SLIT1 SMAD2 SMAD4 SMAD5 SMAP1 SMARCA5 SMARCAD1 SMARCC2 SMCR8 SMDT1 SMIM15 SMN1 SMN2 SMOC2 SMOX
SMR3B SMU1 SMYD4 SNN SNRNP48 SNTB2 SNX13 SNX16 SNX2 SNX20 SNX27 SNX29 SNX4 SORBS1 SORBS3 SORCS1 SORL1 SOST SOX1 SOX11 SOX8 SP100 SP3 SP4 SPACA4
SPATA16 SPATA6 SPATA6L SPECC1L SPG21 SPIB SPIN3 SPRN SPRY3 SPTBN1 SPTLC2 SPTSSA SRCAP SREK1IP1 SRGAP3 SRP19 SRSF12 SSH2 SSR1 ST3GAL2 ST6GAL2 ST6GALNAC5 ST8SIA3 ST8SIA4 STAG3L4
STAM2 STAU2 STEAP2 STK17A STK3 STK38L STON1 STRBP STUM STX17 STX7 STXBP4 STXBP5L SUB1 SUGCT SULF2 SUPT7L SUSD3 SUSD6 SYCP2 SYNJ1 SYNPO2L SYNRG SYPL2 SYT1
SYT11 SYT13 SYT15 SYT16 SYT2 SYT9 TAB3 TACC1 TACR1 TAF1 TAF2 TAF5 TAFA4 TANC2 TARS3 TASOR TAX1BP3 TBC1D20 TBC1D24 TBC1D2B TBL1X TCEAL4 TCHHL1 TCTA TDRD6
TEAD1 TECRL TEDDM1 TENM4 TENT4A TENT5A TEP1 TESMIN TET2 TEX36 TFCP2L1 TFDP2 TGFBR1 THADA THSD4 THSD7A THUMPD3 TIE1 TIFA TIGIT TIMELESS TIMM10B TJP1 TKFC TLCD2
TLR10 TLR4 TM7SF3 TM9SF3 TMC7 TMCC1 TMCC3 TMCO4 TMED10 TMEM115 TMEM119 TMEM120B TMEM132C TMEM168 TMEM170B TMEM177 TMEM181 TMEM196 TMEM201 TMEM217 TMEM229B TMEM237 TMEM254 TMEM26 TMEM260
TMEM268 TMEM33 TMEM50A TMEM98 TMOD2 TMPRSS11D TMPRSS5 TMTC1 TMTC2 TMTC3 TNF TNFRSF1B TNFRSF21 TNFSF10 TNFSF15 TNFSF4 TNKS TOP2A TOR1AIP2 TOR3A TP53TG3B TP63 TPCN2 TPD52L3 TPSD1
TRAF3 TRAK1 TRAM1L1 TRDN TREM1 TRIL TRIM13 TRIM17 TRIM24 TRIM25 TRIM33 TRMT11 TRMT9B TRPM1 TRPM6 TRUB1 TSC22D3 TSEN34 TSPAN12 TSPAN18 TSPAN2 TSPAN3 TSSK2 TTC33 TTYH1
TTYH3 TULP4 TUT7 TVP23B TVP23C TXNDC17 TYW5 UBA5 UBA6 UBE2G2 UBE2V1 UBQLN3 UBQLN4 UBXN7 UCHL5 UCK2 UGGT1 UNC5D UPF2 UQCRQ UROD USH2A USP13 USP22 USP31
USP32 USP46 USP48 UTP23 VAPA VCPIP1 VEGFA VEGFC VEZF1 VIPR2 VIRMA VMA21 VMA22 VNN1 VOPP1 VPS26B VSIG1 VSTM1 VSTM4 VTA1 VWA1 WASF1 WASF3 WDFY3 WDR17
WDR33 WDR89 WDR93 WIPF1 WIPF2 WLS WNK1 WNK4 WWC1 XK XKR4 XKR6 XKRX XYLT1 YIPF6 YOD1 YWHAG YWHAQ YY2 ZBBX ZBED4 ZBTB10 ZBTB11 ZBTB26 ZBTB33
ZBTB38 ZBTB4 ZBTB41 ZBTB6 ZC2HC1C ZC3H11A ZC3H6 ZC3HAV1 ZCCHC2 ZDHHC15 ZDHHC20 ZDHHC21 ZEB1 ZFAND1 ZFP30 ZHX1 ZKSCAN3 ZKSCAN4 ZKSCAN5 ZKSCAN8 ZMYM2 ZMYM4 ZNF107 ZNF117 ZNF19
ZNF200 ZNF214 ZNF223 ZNF230 ZNF254 ZNF264 ZNF276 ZNF286A ZNF286B ZNF320 ZNF326 ZNF329 ZNF33B ZNF354C ZNF365 ZNF367 ZNF441 ZNF473 ZNF483 ZNF493 ZNF512 ZNF517 ZNF519 ZNF557 ZNF585B
ZNF609 ZNF615 ZNF621 ZNF626 ZNF654 ZNF664 ZNF682 ZNF696 ZNF697 ZNF704 ZNF705A ZNF709 ZNF710 ZNF737 ZNF75A ZNF770 ZNF781 ZNF793 ZNF800 ZNF814 ZNF827 ZNF829 ZRANB2 ZSWIM6 ZXDB
ZXDC

Set: hsa-miR-4460
